# alkaptonuria

Organism: Homo sapiens
Source: Alliance of Genome Resources disease annotations
Evidence codes: IAGP association of genotype and phenotype; IEA electronic annotation

An amino acid metabolic disorder that involves phenylalanine and tyrosine metabolism with the accumulation of homogentisic acid, a toxic tyrosine byproduct.

Associated genes (1):
- HGD (homogentisate 1,2-dioxygenase): implicated via orthology, IEA based on Hgd (Dme), Hgd (Mmu) | implicated, IAGP PMID:8782815; IAGP

Identifier: DOID:9270
Synonyms: AKU; Alcaptonuria; Alcaptonurias; HGD-RELATED CONDITION; homogentisate 1,2-dioxygenase deficiency; Homogentisic Acid Oxidase Deficiency
Parent terms: is a amino acid metabolic disorder
